histone H4K20me methyltransferase activity
Canis lupus familiaris, Gene Ontology annotations

Catalysis of the reaction: N(6)-methyl-L-lysyl(20)-[histone H4] + S-adenosyl-L-methionine = H+ + N(6),N(6)-dimethyl-L-lysyl(20)-[histone H4] + S-adenosyl-L-homocysteine. This reaction is the addition of a methyl group to the monomethylated lysine residue at position 20 of histone H4, producing H4K20me2.

Identifier: GO:0140941
Synonyms: histone H4 methyl lysine(20) N-methyltransferase activity (H4-K20 specific); histone H4K20me methylase activity
Parent terms: is a histone H4K20 methyltransferase activity
Aspect: molecular function
Evidence codes: IEA electronic annotation

Genes annotated directly (3):
- KMT5B (lysine methyltransferase 5B): enables, IEA
- KMT5C (lysine methyltransferase 5C): enables, IEA
- TP53BP1 (tumor protein p53 binding protein 1): enables, IEA
